ZNF606 (zinc finger protein 606)
Homo sapiens, ChEA3 tissue library, liver

Content: genes co-expressed with the factor in samples of this tissue

Co-expressed genes (300):
ZNF418 ZNF776 ZNF135 ZNF549 ZNF737 ZNF626 ZNF43 ZNF671 ZNF264 ZNF880 ZFP14 ZNF419 ZNF630 ZNF329 ZNF256 ZNF681 ATF7IP ZNF253 ZNF382 ZNF347 ZNF91 ZNF234 ZNF793 ZIK1 ZNF585A
ZNF480 ZNF610 ZNF708 ZNF431 ZNF84 ZNF548 ZNF701 ZNF667 ZNF766 ZNF772 ZNF83 RP11-544A12.5 ZNF611 ZKSCAN3 ZNF568 ZNF544 POLI CCDC90B ZNF85 CCDC160 ZNF528 ZNF17 MTF2 SENP7 ZNF8
ZNF260 ZNF28 ZNF616 ZNF224 ZNF543 ZSCAN26 BLOC1S5 LRRC57 ZNF440 C19orf18 ZNF829 ZNF551 ZNF726 ZNF430 TPM3P9 ZNF559 ZNF711 CNOT4 ZNF417 TMEM169 ZNF134 CTD-2583A14.11 MBD5 ZNF225 ZNF69
ZNF92 ZNF90 RP11-392E22.3 ZNF585B TBCK ZNF432 PXYLP1 ZNF844 ZNF334 LINC02210 ZNF677 ZNF426 ZNF644 TMEM68 ZNF577 ZNF625 KLF8 ZNF836 ZNF445 ZNF283 ZNF468 ZNF493 ZNF211 MRTFB FUT2BP
MTRNR2L6 BLTP1 WBP2NL ZNF599 ZNF714 UBN2 TET2 ZNF160 ZNF226 PSPN ZNF420 RP11-255H23.2 ZNF93 CTD-2245F17.3 LRIG2 ZNF791 VPS13B RPL5P7 RSPRY1 ZNF875 CRYZL1 AC012513.4 CTD-2331H12.5 ZSCAN30 ZNF846
SMAD2 RPL3P10 ZNF738 RFX3 ZNF808 ANKRD36 RPL5P5 ZNF600 TCEAL8 ZNF554 CRLF3 ZSCAN12 ZNF620 ZSCAN1 ZNF713 ZNF555 BRWD1 PCDHA9 ZNF660 TMEM31 RPL23AP41 C17orf75 BEX4 LNPEP ZNF154
PCDHA4 DDX50P1 ZNF518B ZNF506 ZNF675 ZFP30 TSPYL4 ZNF416 TMEM116 HINFP ZNF250 GPBP1 C20orf96 SHPRH DNMT3A AC010287.1 ZZZ3 SF3B1 ARHGAP8 ZNF780B WDR48 UTRN HNRNPA1P63 ZNF257 ZNF607
MTRNR2L1 SKA1 CCNG1 AC074141.3 FSIP2 KANSL1 ZNF813 RP11-75L1.2 CTC-359D24.3 CCDC150 LAMB4 CDKL5 CHD9 GK5 SLC5A7 PHC3 SPEF2 RIMS2 ZNF615 RCOR3 ZNF674 KCNK6 ZNF792 TET1 BRAF
ZNF320 ZSCAN18 ZNF724 AP000349.1 AP000349.2 ZRANB3 IMPG2 FAM228B SP3 ZNF285 ZNF586 GAB1 OVOL2 ZNF101 ZNF841 RP11-75A9.3 ZNF571 GUSBP3 MTRNR2L13 ADCY2 ASTN2 DZIP3 ARID2 MAML3 ZNF14
RPL5P9 CTD-2521M24.4 BAZ2B ZFP82 VN1R51P ZNF136 TERB1 ATAD2B ANKRD36B RP11-648O15.1 SYTL2 RP11-307A17.2 SLC4A8 AC073065.3 SCN11A DNAJB7 TCEANC RP11-147K6.1 KMT2C TIA1 HAUS3 ZNF843 PTBP2 SRGAP3 RPL3P13
LATS1 ZNF582 TSGA10 C20orf202 ZNF321P SMIM30 RP4-706A16.3 ZNF678 DBIP2 ZNF682 OR1F12P SACK1F SLC14A2 FZD3 ZNF107 CH17-258A22.4 ZNF530 LDHAL6DP ZNF208 ANKRD50 DMRTC1 SPACA5 RC3H1 KPNA5 RP11-44D5.1
RPL5P21 RABL2B CCDC122 TMEM80 NKTR ANKRA2 GAPDHP52 AC004813.1 ZNF816 CH17-124M20.1 DMTF1 UBE2V1P11 HOOK3 INPP4B SSBP2 TPT1P6 SOS1 ZFP62 ZNF730 RPL15P2 ZNF486 PCDH11X RP11-63K6.4 ORC4 RPL5P10
